Aptx
Mus musculus, miEAA, miRTarBase mature

microRNAs (12):
mmu-miR-466k, mmu-miR-743a-3p, mmu-miR-3062-5p, mmu-miR-704, mmu-miR-743b-3p, mmu-miR-466i-5p, mmu-miR-466l-5p, mmu-miR-1195, mmu-miR-466d-5p, mmu-miR-1938, mmu-miR-2136, mmu-miR-3089-5p
